Set: optic vesicle formation
Species: Danio rerio
Database: FishEnrichr library Phenotype GeneRIF Predicted zscore
Set type: genes predicted for the term from their co-expression with genes already linked to it

Genes (64):
- abcc6a (ATP binding cassette subfamily C member 6a)
- ajuba (ajuba LIM protein)
- alcamb (activated leukocyte cell adhesion molecule b)
- amotl2a (angiomotin like 2a)
- arf1 (ARF GTPase 1)
- aspm (assembly factor for spindle microtubules)
- ccn2a (cellular communication network factor 2a)
- cdh2 (cadherin 2, type 1, N-cadherin (neuronal))
- cemip2 (cell migration inducing hyaluronidase 2)
- col18a1a (collagen type XVIII alpha 1 chain a)
- creb3l2 (cAMP responsive element binding protein 3 like 2)
- dld (deltaD)
- dvl2 (dishevelled segment polarity protein 2)
- egf (epidermal growth factor)
- entpd5a (ectonucleoside triphosphate diphosphohydrolase 5a)
- ephb4b (eph receptor B4b)
- fbl (fibrillarin rRNA 2'-O-methyltransferase)
- fbn3 (fibrillin 3)
- fgfr1a (fibroblast growth factor receptor 1a)
- frem1b (Fras1 related extracellular matrix 1b)
- fzd7a (frizzled class receptor 7a)
- fzd7b (frizzled class receptor 7b)
- gli2a (GLI family zinc finger 2a)
- gli2b (GLI family zinc finger 2b)
- gpc4 (glypican 4)
- gspt1l (G1 to S phase transition 1, like)
- hmcn2 (hemicentin 2)
- id1 (inhibitor of DNA binding 1, HLH protein)
- igf2bp1 (insulin like growth factor 2 mRNA binding protein 1)
- krt8 (keratin 8)
- lamb1a (laminin subunit beta 1a)
- lfng (LFNG O-fucosylpeptide 3-beta-N-acetylglucosaminyltransferase)
- mespbb (mesoderm posterior bb)
- mgp (matrix Gla protein)
- mmp15b (matrix metallopeptidase 15b)
- net1 (neuroepithelial cell transforming 1)
- nucleolin (nucleolin multifunctional protein)
- nusap1 (nucleolar and spindle associated protein 1)
- pard6gb (par-6 family cell polarity regulator gamma b)
- plod1a (procollagen-lysine, 2-oxoglutarate 5-dioxygenase 1a)
- plxnb2a.1 (plexin b2a, tandem duplicate 1)
- prdm5 (PR domain containing 5)
- ptch2 (patched 2)
- rasl11b (RAS-like, family 11, member B)
- ror2 (receptor tyrosine kinase-like orphan receptor 2)
- sae1 (SUMO1 activating enzyme subunit 1)
- sdc2 (syndecan 2)
- sec31a (SEC31 homolog A, COPII coat complex component)
- sema3d (sema domain, immunoglobulin domain (Ig), short basic domain, secreted, (semaphorin) 3D)
- serpinh1b (serpin peptidase inhibitor, clade H (heat shock protein 47), member 1b)
- shhb (sonic hedgehog signaling molecule b)
- slc2a10 (solute carrier family 2 member 10)
- smarca4a (SWI/SNF related BAF chromatin remodeling complex subunit ATPase 4a)
- smo (smoothened, frizzled class receptor)
- sox9a (SRY-box transcription factor 9a)
- sparc (secreted protein, acidic, cysteine-rich (osteonectin))
- sulf1 (sulfatase 1)
- tbxta (T-box transcription factor Ta)
- vangl2 (VANGL planar cell polarity protein 2)
- vclb (vinculin b)
- wls (Wnt ligand secretion mediator)
- wnt5b (wingless-type MMTV integration site family, member 5b)
- yap1 (Yes1 associated transcriptional regulator)
- ybx1 (Y box binding protein 1)
